Transcription factor: ZNF562 (zinc finger protein 562)
Species: Homo sapiens
Database: ChEA3 tissue library, adipose
Content: genes co-expressed with the factor in samples of this tissue

Co-expressed genes (300):
ASB3, AFG2A, AP4S1, RPS6KA5, CTCFL, TEX9, RP11-124L9.2, HTN1, RP11-10O17.1, SMAD2, CYP3A5, CDKL5, ZNF891, AAK1, NOPCHAP1, CFAP251, KLRD1, SLC1A6, KIR3DX1, SHISA9, XRCC2, TNRC6B, CHST12, USP8, LCLAT1,
GADL1, TET2, KYNU, PDE6A, ZNF670-ZNF695, MTRFR, PCDH9, SFT2D2, VPS13B, FBXL20, CCDC122, METTL21A, MTO1, MYLK3, C4BPB, TBC1D32, CCDC30, ZBTB8A, ATP10B, ALG11, UNC80, INTU, CYB5R5, CEP43, RPAP2,
SLC27A5, SPINK9, HOOK3, ATP6V0A2, GLB1L3, SLFN12L, LRRC74B, AC008072.1, RDH16, ACSM2A, HELB, ZNF814, REL, ZNF714, TCAF2, KIF6, HLA-DQA1, WDPCP, LINC02898, AKR1B15, PATE4, PGM5P2, ANKRD20A19P, DPY19L2P2, RP11-455G16.1,
ZBTB25, PRRC2C, MBD5, MCF2L2, AL023806.1, FRK, ZNF674, TTC7B, CCDC125, SLC60A2, NEDD4, ZC3H11D, AGO3, KIAA2012, ADGRF1, TTC34, MPV17L, ANKRD36BP2, POTEC, LIPG, ZNF426, HNRNPA1P54, OLA1P3, SLC35E3, INO80C,
MMS22L, SHPRH, ZBTB8B, CYB5R4, NPAP1, FAM228B, TPH2, UGT1A1, ERVW-1, TNFRSF9, SHC4, ZNF407, FAM227A, MGAT4C, CNKSR3, IRGQ, GSTO2, ZNF791, CHP2, EFCAB6, EYS, BCAS4, NBPF9, IYD, SPIB,
CYP20A1, ALMS1, CCDC169, ZNF470, EPPIN, STK33, ZNF490, C2orf81, CA5A, FUT2, SPDYE16, RASEF, MIPOL1, PCDHGA6, SAG, ZNF347, HTN3, ZNF713, RP11-9J18.1, SPIRE2, ZNF264, HTRA4, ZNF26, TRMT9B, KCNJ6,
ZFP42, ATXN7, KCNV1, GYG2P1, RP11-169L17.3, FBXO15, RP11-484L7.2, ANXA13, RP11-536C10.3, RNFT2, SSTR2, MEIOC, TMEM236, ZNF568, PCDHGA8, PXYLP1, CCDC144A, RP11-386I23.1, RP11-188C12.2, C2CD3, WTIP, ZNF585B, C12orf60, RREB1, LIN28A,
ZNF660, SH2D3A, OR7D2, ZNF746, ZNF665, LRRC57, KCNA7, ACSM2B, LDHAL6CP, ACOT11, NOS1, ACSF3, KMT2A, PRDM7, ATXN3, USF3, GDAP2, XPNPEP3, ZNF471, SPECC1, ADAM32, KMT2C, ADGRD2, TULP4, GALR1,
PPP5D1P, ABI2, ARL10, CPLANE1, ANKLE1, ZNF91, KIAA1328, NCMAP, CNTLN, CEACAM8, ALOX12P2, ZNF519, ZNF774, HSD17B2, TSEN2, TFPI, DENND2C, FOXK1, BAZ2B, BDP1, KPNA5, MAP3K13, ODF2L, SRD5A1, ATP9B,
CTD-2521M24.4, RP1-76C18.1, ZNF462, NWD1, CTD-2311M21.2, FGF13, CLIP1, WFDC1, SAR1B, FSIP2, DLEU1, LGSN, PEX26, HYKK, GPR82, ZKSCAN3, MAB21L3, TMEM212, KAT6A, ANKRD36B, SEC14L6, NFX1, FAM241A, ZNF493, CACNA1D,
ASH1L, SLC6A20, KIAA0586, RP5-1000K24.2, CATSPER2, NRDE2, PCDHA4, EYA3, MORN3, DIP2C-AS1, ZNF554, ZNF483, TSPAN10, AC016712.1, PATJ, IBA57, CCDC171, CFAP69, C12orf76, EFCAB12, ARHGEF9, ZNF141, TSPAN19, PLEKHA3, DNAH7,
POTEI, RP11-44D5.1, EFHC1, CSMD3, TRIM73, MDM4, ABCC9, RP11-203I2.2, AKAP9, CFAP74, SPTLC3, ZNF675, RBM28, OPA3, DRC8, UBN2, PIK3C3, CCDC90B, MGA, RP11-454F8.2, NIBAN3, PDZD9, HELZ, BEST3, ACBD7
